GO term: vacuole inheritance
Species: Candida tropicalis MYA-3404
Database: Gene Ontology annotations
Description: The distribution of vacuoles into daughter cells after mitosis or meiosis, mediated by interactions between vacuoles and the cytoskeleton.
Identifier: GO:0000011
Parent terms: is a vacuole organization; is a organelle inheritance
Aspect: biological process
Evidence codes: IEA electronic annotation

Genes annotated directly: acts upstream of or within, IEA (8):
FAB1, PEP7, VAC7, VAC8, VAM3, VPS16, VPS41, YKT6
